ZNF445 (zinc finger protein 445)
Homo sapiens, ChEA3 tissue library, skin

Content: genes co-expressed with the factor in samples of this tissue

Co-expressed genes (300):
KCNB1 C12orf76 MTRFR RILPL2 KLRD1 CCDC125 KIAA1328 WTIP ACOT11 OPHN1 CYP3A5 APOL4 TTC7B FGF13 ERVW-1 HELB DPY19L2P2 SLC35E3 MCF2L2 ATXN3 UNC80 PGM5P2 PARP15 AL023806.1 ZNF519
PEX26 FAM228B RDH16 RP11-308D16.2 ADAMTSL3 ARL17A ZNF471 AKR1B15 DNM1P51 GADL1 KYNU CFLAR RP11-10O17.1 MED9 PCDHA4 CDKL5 FAM241A CLN5 ZNF506 RP11-98J23.1 ZNF670-ZNF695 L2HGDH NOPCHAP1 STK33 CHST12
MYORG C4BPB ORC4 ASB3 RPS6KA5 ZNF562 ANKLE1 TEX9 HLA-DQA1 SHISA9 HNRNPA1P54 RP11-124L9.2 MBD5 RPAP2 ZC3H11D OLA1P3 TOGARAM2 TCAF2 ZNF587 HERC2P8 ABCC9 PEAK1 NPIPB4 POLR2J3 HERC2P5
ZNF26 CCDC90B TIGD1 TPH2 WDPCP GNRHR2 HLA-L RASEF EFHC1 TTC34 CYB5R4 CDH8 ARHGEF9 NIBAN3 RP11-307A17.2 SMAD2 GOSR1 B4GALNT2 AC008072.1 SSTR2 INO80C MGAT4C ZNF8 LRCH3 HERC2P3
MEGF11 CCDC30 HINFP CTD-2554C21.2 SFT2D2 FTO ANKMY1 POTEC HERC2P9 STARD9 C2CD3 INTU SCAND2P ACSM2A CICP14 EYS NAIP CECR7 MPV17L CFAP69 REL SZT2 WASH5P MTO1 ATP9B
MAPKAPK5 EPB41L4A CYSLTR1 KLHL33 LAT2 VPS13B RP11-506H20.2 KIR3DX1 C15orf40 RP11-153M7.3 HEMK1 SLC27A5 TAC4 KPNA5 CMSS1 CTD-2311M21.2 C4orf36 MDM4 CCDC122 GALR1 DNHD1 ODF2L ZBTB37 FRK SLC2A5
AGO3 ACSF3 ARHGAP28 CES3 ZNF891 ALG11 EML6 RP11-1023L17.2 GOLGA2P5 MIPOL1 METTL21A MORC4 RP11-848G14.5 OR52U1P CFAP92 SCART1 AC009299.4 ZNF814 ATP10B ZBTB8B STAG3L3 GRAMD4P4 DMAC2L NFX1 RP11-455G16.1
TCTN1 ZNF621 FSIP2 ZNF788P EP400P1 ZNF37BP LINC02898 IGFL4 KATNAL2 CNKSR3 OR8F1P NDUFB9P1 ZNF844 NKTR RP1-76C18.1 CTCFL CFAP54 KIAA2012 CCDC144BP C5AR2 SPDYE16 POLR1HASP SAG ZNF37A FAM47E
TRIM56 TRMT10B ALPK1 RAD51D PPIP5K2 ADAM32 MYLK3 AC024560.3 TMEM182 ASTN2 TPTEP1 DDHD1 SFXN2 ZNF431 ACKR5 OPRD1 ELMO1 SMG1 CHFR AP4S1 CAMK1D GSTO2 SULT1B1 KLHL6 RP11-12A20.7
JRK RILPL1 RP11-252A24.2 SLC14A2 NUTM2G MUC6 CLK3 XRCC2 TEX35 SPN OPN5 NRDE2 BCAS3 REXO1L1P OPA3 RP5-1063M23.3 HEATR9 SPATA6L RNF125 USP17L2 XKR9 ABCA9 PCSK7 AC109344.1 SHROOM4
CEP43 ACBD7 ARL10 CSPG4P10 C12orf60 BAZ2B ZNF493 AC017081.1 AC017081.3 TMEM192 CA5A RABGAP1L CLEC4E RP11-823P9.3 ZNF280D RP11-216M21.1 LRRC37A2 STAG3L2 PUS7L NEGR1 SLC6A20 ORAI2 PDE12 RP11-286N22.8 POU5F2
ST8SIA5 EPC1 SYT17 GRAP2 FAM180B CCDC144A CAPS2 ARID1B TRIM52 FBXO15 AOPEP RNF115 KMT2A NUP58P1 FAR2P1 ACSM2B ZNF264 ACTR3BP2 MUC12 TMC2 SLC22A25 EFCAB12 AVL9 RNF6P1 LECT2
